# mmu-miR-497a-5p

Organism: Mus musculus
Source: DIANA-TarBase v9

Targets supported by HITS-CLIP (1523):
6030458C11Rik 6820408C15Rik Aacs Aadac Aars1 Abat Abca1 Abca3 Abcb10 Abcb7 Abcc5 Abcd3 Abce1 Abhd11 Abhd14b Abhd15 Abhd16a Abhd17b Abhd3 AC115631.1 Acaa2 Acad11 Acadm Acadsb Acbd5
Ackr3 Ackr5 Aco1 Aco2 Acp5 Acsm5 Actb Actn1 Acvr2b Adck1 Adcy3 Add3 Adgre5 Adgrg1 Adgrl2 Adh1 Adk Adnp2 Adss1 Aebp2 Afap1l1 Aff4 Afg1l Afg3l2 Agfg1
Agl Ago4 Agtr1a Agtrap Agxt Ahcyl1 Ahcyl2 Ahdc1 Ahnak Ahr AI661453 Ak2 Ak4 Akap10 Akap11 Akr1c19 Alas1 Alas2 Aldh1a1 Aldh1b1 Aldh2 Aldh4a1 Aldh6a1 Aldh7a1 Aldh8a1
Aldoa Aldob Alg9 Alkbh5 Als2 Als2cl Amacr Amer1 Ammecr1l Amot Amotl2 Amy1 Anapc1 Ankhd1 Ankle2 Ankrd13b Ankrd17 Ankrd33b Ankrd46 Ankrd52 Anks3 Anks4b Ano6 Anxa2 Anxa5
Ap1b1 Ap2b1 Ap3b1 Ap3d1 Ap5b1 Apbb2 Apc Aplp2 Apmap Apob App Appbp2 Aqp11 Arap2 Arf3 Arf4 Arf5 Arhgap20 Arhgap5 Arhgap6 Arhgdia Arhgef7 Arid1a Arid2 Arl8b
Armcx4 Arpc2 Arrdc3 As3mt Asb13 Asb15 Asb3 Asgr1 Ash1l Aste1 Asxl2 Atad1 Atf1 Atf7 Atg5 Atg7 Atg9a Atl2 Atosb Atp13a3 Atp1a1 Atp1a2 Atp1b1 Atp2a2 Atp5f1b
Atp5f1c Atp5pb Atp5po Atp6ap1 Atp6v1b2 Atp6v1d Atp6v1e1 Atp6v1h Atp8a1 Atrx Atxn1 Atxn1l Atxn3 Atxn7 Atxn7l3b Aup1 Avl9 Avpr1a B230219D22Rik B3galnt2 B4galnt1 B4galt1 B4galt7 Babam2 Bace1
Bach2 Bag6 Bambi Bbs2 Bbx Bcas3 Bcl2 Bcl2l13 Bclaf1 Bgn Bhmt2 Birc6 Bkgd Blcap Bltp1 Bmpr1a Bod1l Brap Brcc3 Brd4 Brd8 Bri3bp Brwd1 Btg2 Bzw2
C1qc C3 C5ar1 Cacna2d1 Cacul1 Cadm1 Calu Camk2g Cand1 Cant1 Canx Cap1 Capns1 Caprin1 Capza2 Card10 Casd1 Casp6 Cav1 Cav2 Cavin2 Cbx4 Ccdc141 Ccdc186 Ccdc28a
Ccl6 Ccl7 Ccm2 Ccnc Ccng1 Ccny Ccs Cct2 Cd164 Cd47 Cd53 Cd59a Cd81 Cdc14b Cdc40 Cdc42 Cdc5l Cdk1 Cds2 Cebpa Celf1 Cenpf Cep170b Cep290 Cep85
Cep85l Cert1 Cfp Chchd3 Chd1 Chd3 Chd7 Chmp2a Chtf8 Ciao2a Cibar1 Cic Cideb Cited2 Clasp1 Clasp2 Clcn3 Cldn2 Clec4a1 Clec4g Clic4 Clock Clpx Cltc Clu
Cluh Cnep1r1 Cnot1 Cnppd1 Cnpy3 Cnr2 Coa5 Coasy Cog1 Cog2 Cog5 Cog7 Col18a1 Col1a2 Col4a1 Col6a1 Copa Cope Copg1 Copg2 Cops6 Cops7b Coq3 Cox11 Cox4i1
Cox8a Coxfa4 Cp Cpd Cpeb2 Cpeb3 Cpeb4 Cpn1 Cpne3 Cps1 Cpt1a Cpt2 Crebbp Crebl2 Creld1 Crem Cse1l Csf1r Csnk1a1 Ctnna1 Ctnnal1 Ctnnb1 Ctnnd1 Ctsh Ctsl
Cul1 Cul2 Cul4a Cul4b Cxcl12 Cyc1 Cyfip2 Cyld Cyp26b1 Cyp2c68 Cyp4f13 Cyp4f15 Cyp4v3 D2hgdh D5Ertd579e Dach1 Dact1 Dag1 Dapk1 Dazap2 Dbp Dcaf1 Dcaf17 Dcaf8 Dcbld2
Dctn1 Dcun1d3 Dcun1d5 Ddb1 Ddc Ddi2 Ddost Ddt Ddx1 Ddx24 Ddx39a Ddx3y Ddx54 Ddx6 Dek Dennd10 Dennd11 Dennd5a Depdc5 Des Dffa Dhrs4 Dhx32 Dicer1 Dip2b
Dipk2a Dld Dll1 Dmd Dmxl2 Dnaaf5 Dnaja2 Dnajb11 Dnajc3 Dnajc5 Dnm2 Dnmbp Dnmt1 Dock4 Dpagt1 Dpm1 Dpp8 Dpy19l1 Dpy19l3 Dpy19l4 Dram2 Dsg2 Dst Dus2 Dusp16
Dusp8 Dym Dync1h1 Dync1i2 Dync1li2 Dyrk1a E2f4 Ecd Ech1 Ecpas Edem1 Eea1 Efl1 Efna1 Egfl7 Egfr Egln2 Ehd1 Ehd3 Ehhadh Eid1 Eif1b Eif2ak1 Eif2ak4 Eif2s1
Eif2s3y Eif3c Eif3d Eif3l Eif4b Eif4ebp2 Eif4g1 Eif4g2 Elf1 Ell2 Elovl2 Elovl3 Elp1 Emc10 Enc1 Eng Epas1 Epb41l5 Epg5 Epha2 Eprs1 Erbb3 Erbb4 Erlin2 Erp44
Errfi1 Etfa Etfdh Ets1 Exd2 Exoc4 Exoc8 Ezr F11 F7 Faap20 Faap24 Fam120a Fam124a Fam131a Fam168a Fam171a2 Fam222b Fam25a Fam76b Farp2 Farsb Fasn Fastkd1 Fat1
Fbrs Fbxl20 Fbxo10 Fbxo28 Fbxo3 Fbxo8 Fdxr Fech Fgg Fh1 Fhip2a Fis1 Fkbp15 Flad1 Flna Flnb Flnc Flt1 Flt4 Flvcr2 Fn1 Fnbp1l Fndc3b Fnip1 Fubp3
Fundc2 Fxr1 Fyttd1 G3bp1 G3bp2 Galk1 Ganab Garem1 Gas2l1 Gas6 Gatm Gba2 Gbf1 Gc Gcgr Gck Gckr Gcn1 Get4 Gfpt1 Gfra1 Ggnbp2 Gigyf1 Gjb1 Gk
Glcci1 Glud1 Glul Glyctk Glyr1 Gm21969 Gm2a Gm44503 Gm45062 Gm45713 Gm64043 Gmcl1 Gmfb Gmps Gna12 Gnas Gne Gng5 Golgb1 Gon4l Gorasp2 Got1 Gpam Gpat2 Gphn
Gpi1 Gpld1 Gprc5c Gpt Gpx1 Gsk3b Gstm4 Gstp1 Gstz1 Gyg1 H13 H1f1 H2-Aa H2-D1 H2-K1 H2-Q10 H2aj H2az2 H4c8 H6pd Hadha Hagh Hal Hapstr1 Hars1
Hbegf Hc Hcfc1 Hdhd3 Hdhd5 Hdlbp Hectd1 Hectd4 Helb Helz2 Herc1 Herpud1 Herpud2 Hes6 Hgf Hgs Hibadh Hif1an Hipk3 Hjurp Hjv Hk1 Hk2 Hlx Hmbs
Hnrnpdl Hnrnpl Hnrnpll Hpn Hrct1 Hs3st3b1 Hsd11b1 Hsd17b12 Hsd17b13 Hsd17b4 Hsd3b5 Hsd3b7 Hsdl2 Hsp90ab1 Hspa4 Hspa4l Hspa8 Hspa9 Hspg2 Huwe1 Hyou1 Hypk Ica1 Id3 Idh3b
Ido2 Iffo2 Ifitm2 Ifngr2 Igf1 Igf2r Igfbp4 Iigp1c Il4ra Il6ra Il6st Immt Ino80d Inpp4a Inppl1 Ints1 Ints10 Ints8 Ipo4 Ipo5 Ipo7 Ipp Ippk Iqgap2 Irak1
Irf1 Irf2bp2 Irf3 Irf5 Irf9 Irs2 Ist1 Itga1 Itih1 Itih3 Itih4 Itm2b Itpr1 Itpr2 Itprid2 Itsn2 Ivd Ivns1abp Jade2 Jak1 Jam2 Jup Kank1 Kank2 Kansl3
Kash5 Kat7 Kbtbd2 Kbtbd3 Kbtbd7 Kcmf1 Kctd10 Kctd15 Kdm6a Kdr Khsrp Kidins220 Kif13b Kif1b Kif26b Kif5b Kit Klhdc3 Klhl20 Kmt2a Kmt2b Kmt2c Kpna1 Kpna3 Kpnb1
Krt18 Kyat3 Lama5 Lamp1 Lamp2 Lap3 Laptm5 Larp1 Larp4 Larp4b Lars1 Lats1 Lcor Lcp2 Ldha Ldlr Leap2 Leprotl1 Lgals1 Lgals8 Lgals9 Lgmn Lims2 Litaf Lman1
Lmbr1 Lmbr1l Lmbrd2 Lmtk2 Lnpep Lpcat3 Lpin1 Lpin2 Lpp Lrba Lrig1 Lrig2 Lrp1 Lrp6 Lrrc10 Lrrc41 Lrrc57 Lrtm1 Lsm14a Luzp1 Ly6e Mab21l2 Macf1 Maea Maf
Maged1 Magt1 Man1a Man2a1 Man2b1 Maob Map1a Map3k20 Map3k5 Map3k7 Map4 Map4k4 Map7 Mapk1ip1l Mapkap1 Mapkapk2 Marchf6 Marf1 Mars1 Marveld2 Masp1 Mat2a Mau2 Mavs Mb21d2
Mbnl1 Mcc Mcl1 Mcm3ap Mcm7 Mdfic Mdh1 Mdn1 Me1 Med1 Med13 Mef2a Meis2 Mepce Met Mfsd1 Mfsd2a Mga Mgam Mgat1 Mia3 Mib1 Mical2 Micu1 Mid1ip1
Mideas Midn Miga2 Mindy1 Mink1 Minpp1 Mios Mllt10 Mmd Mms19 Mon1a Mpc2 Mpp7 Mroh1 Mrpl17 Mrps7 Mrtfb Msh5 Msl3 Msn Mst1 Mtarc1 Mtch1 Mtch2 Mtg1
Mtmr14 Mtpap Mtpn Mtss1 Mttp Mtx2 Mug2 Mul1 Mup1 Mup10 Mup11 Mup12 Mup14 Mup17 Mup18 Mup20 Mup21 Mup22 Mup4 Mup5 Mup6 Mup7 Mup8 Myadml2 Mybpc3
Myh14 Myh6 Myh9 Myo1b Myom1 Myom2 Myorg Naa15 Naa35 Naa60 Naa80 Nab2 Nags Nampt Nbas Nbea Nceh1 Nckap1 Ncoa3 Ncor2 Ndfip2 Ndst1 Ndufaf4 Ndufb9 Ndufc2
Ndufs8 Ndufv1 Ndufv2 Nebl Nectin1 Nedd4 Nek4 Nelfa Nemf Neurl4 Nf2 Nfatc3 Nfia Nfu1 Nfx1 Nfyc Nherf1 Nhlrc2 Nipbl Nisch Nln Noct Nol11 Nolc1 Nop9
Notch3 Npc1 Npc2 Nploc4 Npr2 Nr0b2 Nr1d1 Nr1i2 Nr3c1 Nrap Nras Nrip1 Nrros Nt5dc3 Nucb1 Nucks1 Nudcd3 Nudt12 Nudt4 Nup155 Nup50 Nup98 Oat Obi1 Obscn
Oga Ogdh Ogt Oit3 Otud1 Otud6b Oxct1 Oxld1 Oxnad1 P4hb Pabpc1 Pafah1b1 Pafah1b2 Pah Paics Pakap Pam Pank1 Paqr9 Parl Parp16 Parp3 Parva Pcbp1 Pcdh1
Pcdhga4 Pcgf3 Pcnx1 Pcx Pcyox1 Pcyt2 Pdcd4 Pdcd6ip Pde3a Pde3b Pde4dip Pdgfa Pdha1 Pdhx Pdia4 Pdia5 Pdilt Pdk4 Pdp1 Pdp2 Pecr Pelp1 Penk Pepd Pex13
Pex5 Pfkp Pgap2 Pglyrp2 Pgm1 Pgm2 Phaf1 Phc3 Phf20 Phlpp1 Pi4ka Pi4kb Picalm Pik3ap1 Pik3r1 Pip4p1 Pip4p2 Pisd Pkd1 Pkdcc Pla2g6 Plaa Plag1 Plagl2 Plbd2
Plcg1 Plec Plk3 Plxna1 Plxnb2 Plxnc1 Pmpcb Pnisr Pnpla6 Pold3 Poldip2 Polr1e Polr2a Polr2j Popdc2 Por Ppil2 Ppme1 Ppp1ca Ppp1r37 Ppp2r5d Ppp4r3b Ppp6r3 Ppt2 Prdx2
Prg4 Prkaca Prkar1a Prkar2a Prkce Prkd3 Proc Prox1 Proz Prpf19 Prpf4 Prpf8 Prpsap1 Prrc2b Prune2 Psd3 Psen2 Psma6 Psma7 Psmd1 Psmd11 Psmd2 Psmd6 Psme4 Ptbp1
Ptbp3 Ptgfrn Ptgs1 Ptov1 Ptp4a2 Ptpa Ptprb Ptprc Ptprd Pura Pxk Pxmp2 Pygb Pygm Pyurf Qki Qsox1 Rab14 Rab1a Rab1b Rab21 Rab4b Rab5a Rabac1 Rac1
Rack1 Raf1 Ranbp2 Rangap1 Rapgef4 Rars1 Rbm17 Rbm24 Rbms1 Rbp4 Rcan3 Rcbtb1 Rcl1 Rdx Reln Retreg2 Retsat Rgl1 Rgn Rgp1 Rgs19 Rhbdf2 Rhobtb1 Rimkla Riok3
Ripk4 Rmdn1 Rnaseh2b Rnd3 Rnf125 Rnf13 Rnf144b Rnf213 Rnf214 Rnf216 Rnf220 Rnh1 Rock1 Rpl14 Rplp0 Rps6kb1 Rragc Rragd Rras Rsf1 Rspry1 Rsrp1 Rtf1 Rtn3 Rubcn
Rundc1 Rxra Rybp Sacm1l Sall1 Samtor Sap130 Sap30 Sar1a Sardh Sc5d Scaf11 Scaf4 Scap Scarb1 Sdc2 Sdc3 Sdc4 Sdcbp Sdf2 Sdhaf3 Sdhaf4 Sec16a Sec16b Sec23a
Sec24a Sec24c Sec31a Sel1l Selenoi Selenoo Selenop Selenot Sema4g Sephs2 Septin7 Serinc1 Serinc3 Serinc5 Serping1 Sesn2 Sesn3 Setd1a Setdb1 Sez6l2 Sf1 Sf3a3 Sf3b1 Sfswap Sgk1
Sgk2 Sgk3 Sgpp1 Shld1 Shld2 Shprh Shroom1 Shtn1 Sirpa Sirt2 Sirt7 Skic3 Slc13a3 Slc15a4 Slc16a10 Slc16a2 Slc16a6 Slc19a2 Slc20a1 Slc20a2 Slc22a15 Slc22a23 Slc22a5 Slc25a10 Slc25a13
Slc25a39 Slc25a44 Slc25a51 Slc26a1 Slc27a2 Slc2a2 Slc35a3 Slc35d1 Slc35g1 Slc38a12 Slc38a2 Slc39a1 Slc39a11 Slc39a13 Slc39a14 Slc39a3 Slc39a7 Slc41a2 Slc43a2 Slc44a1 Slc4a4 Slc61a1 Slc6a6 Slc6a8 Slc72a1
Slc7a1 Slc7a2 Slco2a1 Slk Smad1 Smad4 Smad7 Smad9 Smap1 Smap2 Smarca2 Smarca4 Smarcc2 Smarcd2 Smarcd3 Smcr8 Smg5 Smg9 Smim12 Smim22 Smim30 Smim8 Smlr1 Smurf1 Snapin
Snd1 Snrnp200 Snw1 Snx13 Snx17 Snx27 Socs4 Socs7 Sod2 Son Sox5 Sp1 Spata2 Spata20 Spcs3 Spop Sppl2a Spred1 Spryd3 Spryd4 Sptbn1 Sptbn2 Sptlc1 Sqstm1 Srebf1
Srm Srpk1 Srr Srrm2 Ssh2 St3gal3 Stam Stard4 Stat6 Stau1 Stk39 Stra6l Stradb Strip2 Stt3a Stx17 Stxbp2 Sucla2 Suclg1 Suco Sugct Sumo3 Supt6 Surf4 Susd6
Svil Swi5 Syngr2 Synpo2l Sys1 Taf1 Taf3 Tagln2 Taldo1 Tango6 Tap1 Tarbp1 Tars3 Tbc1d10b Tbc1d16 Tbc1d4 Tcaim Tcf25 Tcf7l1 Tcf7l2 Tcn2 Tcp1 Tdrd7 Tef Tent4a
Tep1 Tes Tex261 Tgds Tgfbr1 Thoc5 Thpo Thtpa Tie1 Timm17a Timm44 Timp3 Tjp1 Tk1 Tle4 Tln1 Tm2d2 Tm9sf2 Tm9sf3 Tmed1 Tmem123 Tmem128 Tmem131 Tmem147 Tmem167
Tmem167b Tmem176a Tmem183a Tmem184b Tmem185a Tmem201 Tmem205 Tmem214 Tmem230 Tmem245 Tmem256 Tmem38b Tmem41a Tmem50a Tmem59 Tmem63b Tmem64 Tmem86a Tmem94 Tmf1 Tmprss6 Tnfaip1 Tnfaip2 Tnks2 Tnni3
Tnpo1 Tnpo2 Tnpo3 Tnrc6b Tnrc6c Top2b Top3a Topbp1 Topors Tor1a Tpp1 Trabd Tram1 Trap1 Trappc2b Trib1 Trim28 Trim6 Trim8 Trio Trip11 Trip12 Trp53bp2 Trp53inp2 Trpc4ap
Trrap Tsc22d1 Tsc22d2 Tspan12 Ttc23 Ttc7 Ttll3 Ttll4 Ttn Ttpa Tuba1c Tuba4a Tut4 Twf2 Tyw2 Uap1 Uba1 Ubac1 Ubap2 Ube2e3 Ube2j1 Ube2r2 Ube3a Ube4a Ube4b
Ubl3 Ubn2 Ubqln1 Ubqln4 Ubr4 Ufd1 Ufl1 Ufm1 Ulk1 Uqcrc2 Uqcrfs1 Urah Uso1 Usp14 Usp19 Usp2 Usp22 Usp34 Usp38 Usp45 Usp47 Usp8 Usp9x Vat1 Vcf1
Vcl Vcpip1 Vgll4 Vps13a Vps13c Vps13d Vps35 Vps4b Vps51 Vps54 Vps9d1 Wapl Washc1 Washc4 Washc5 Wasl Wbp1l Wdfy4 Wdr11 Wdr26 Wdr41 Wdr6 Wdr82 Wdr89 Wdtc1
Wnk1 Wwp1 Xdh Xpo6 Xpot Xylb Yif1b Ythdf3 Zbtb10 Zbtb11 Zbtb20 Zbtb38 Zbtb39 Zbtb5 Zbtb9 Zcchc2 Zfand6 Zfhx3 Zfhx4 Zfp106 Zfp142 Zfp229 Zfp292 Zfp36l1 Zfp40
Zfp418 Zfp46 Zfp462 Zfp512b Zfp746 Zfp809 Zfp827 Zfp839 Zfp871 Zfp958 Zfr Zfyve21 Zhx3 Zmat3 Zmym2 Znrf3 Zscan22 Zscan29 Zswim6 Zw10 Zyg11a Zyx Zzef1
